Set: pafah1b1
Organism: Homo sapiens
Source: Harmonizome dataset GeneRIF Biological Term Annotations
Set type: biological term
Association: gene-biological term associations from literature-supported statements describing functions of genes
Measurement: association by literature curation
platelet-activating factor acetylhydrolase 1b, regulatory subunit 1 (45kDa). This locus was identified as encoding a gene that when mutated or lost caused the lissencephaly associated with Miller-Dieker lissencephaly syndrome. This gene encodes the non-catalytic alpha subunit of the intracellular Ib isoform of platelet-activating factor acteylhydrolase, a heterotrimeric enzyme that specifically catalyzes the removal of the acetyl group at the SN-2 position of platelet-activating factor (identified as 1-O-alkyl-2-acetyl-sn-glyceryl-3-phosphorylcholine). Two other isoforms of intracellular platelet-activating factor acetylhydrolase exist: one composed of multiple subunits, the other, a single subunit. In addition, a single-subunit isoform of this enzyme is found in serum. [provided by RefSeq, Apr 2009] (NCBI Entrez Gene Database, 5048)

Genes (3):
CHD5, NME1, PAFAH1B1
